positive regulation of actin filament polymerization
Homo sapiens, Gene Ontology annotations

Any process that activates or increases the frequency, rate or extent of actin polymerization.

Identifier: GO:0030838
Synonyms: positive regulation of actin polymerization; up regulation of actin filament polymerization; up-regulation of actin filament polymerization; upregulation of actin filament polymerization
Parent terms: is a regulation of actin filament polymerization; is a positive regulation of protein polymerization; is a positive regulation of cytoskeleton organization; is a positive regulation of supramolecular fiber organization
Regulates: positively regulates actin filament polymerization
Child terms with annotated genes: negative regulation of barbed-end actin filament capping (4)
Aspect: biological process
Evidence codes: IBA biological aspect of ancestor; IC inferred by curator; IDA direct assay; IEA electronic annotation; IGI genetic interaction; IMP mutant phenotype; ISS sequence or structural similarity; TAS traceable author statement

Genes annotated directly (27):
- ARF6 (ARF GTPase 6): involved in, IMP PMID:10036235
- BAG4 (BAG cochaperone 4): involved in, IEA
- BAIAP2L1 (BAR/IMD domain containing adaptor protein 2 like 1): involved in, IDA PMID:21098279; IBA
- BIN1 (bridging integrator 1): involved in, ISS (occurs in cardiac muscle cell; part of T-tubule organization)
- CCL11 (C-C motif chemokine ligand 11): involved in, IDA PMID:19525930
- CCL21 (C-C motif chemokine ligand 21): involved in, IDA PMID:11242036
- CCL24 (C-C motif chemokine ligand 24): involved in, IDA PMID:19525930
- CCL26 (C-C motif chemokine ligand 26): involved in, IDA PMID:19525930
- CCR7 (C-C motif chemokine receptor 7): involved in, IC PMID:11242036
- CDC42EP2 (CDC42 effector protein 2): involved in, IDA PMID:11035016; IBA
- CDC42EP5 (CDC42 effector protein 5): involved in, IDA PMID:11035016; IBA
- CRACD (capping protein inhibiting regulator of actin dynamics): involved in, IDA PMID:30361697
- CSF3 (colony stimulating factor 3): involved in, IDA PMID:23001182
- CTTN (cortactin): involved in, IMP (occurs in smooth muscle cell) PMID:24700464; ISS; IEA
- FER (FER tyrosine kinase): involved in, IMP PMID:19738202
- HCK (HCK proto-oncogene, Src family tyrosine kinase): involved in, TAS PMID:18538446
- LMOD1 (leiomodin 1): involved in, IDA PMID:26370058
- LMOD2 (leiomodin 2): involved in, IDA PMID:26370058
- NCK1 (NCK adaptor protein 1): involved in, IMP PMID:12110186; IEA
- NCK2 (NCK adaptor protein 2): involved in, IMP PMID:12110186; IEA
- NCKAP1 (NCK associated protein 1): involved in, ISS (occurs in vascular associated smooth muscle cell); IEA
- NCKAP1L (NCK associated protein 1 like): involved in, IMP PMID:32647003; IEA
- PFN1 (profilin 1): involved in, IGI with PFN2 PMID:23153535
- PFN2 (profilin 2): involved in, IGI with PFN1 PMID:23153535
- PTK2B (protein tyrosine kinase 2 beta): involved in, IMP PMID:18765415
- TENM1 (teneurin transmembrane protein 1): involved in, ISS
- VASP (vasodilator stimulated phosphoprotein): involved in, IDA PMID:23153535; IBA

Genes annotated directly: involved in, IBA (7):
C15orf62 CDC42EP1 CDC42EP4 BAIAP2 CDC42EP3 BAIAP2L2 EVL

Genes annotated directly: involved in, ISS; IEA (7):
- ALOX15 (arachidonate 15-lipoxygenase)
- SNX9 (sorting nexin 9)
- PYCARD (PYD and CARD domain containing)
- PRKCE (protein kinase C epsilon)
- FCHSD1 (FCH and double SH3 domains 1)
- CARMIL1 (capping protein regulator and myosin 1 linker 1)
- FCHSD2 (FCH and double SH3 domains 2)

Complexes and other annotated entities (1):
- Amyloid-beta protein 42 oligomeric complex: involved in, IGI with UniProtKB:Q9QUN7 (part of cellular response to amyloid-beta; occurs in macrophage; causally upstream of phagocytosis) PMID:22198949

Further genes annotated to more specific terms (2):
- CARMIL2 (capping protein regulator and myosin 1 linker 2)
- WASHC2C (WASH complex subunit 2C)
